GO term: IDP phosphatase activity
Species: Mus musculus
Database: Gene Ontology annotations
Description: Catalysis of the reaction: IDP + H2O = IMP + H+ + phosphate.
Identifier: GO:1990003
Synonyms: IDPase activity; inosine diphosphatase activity; inosine-diphosphatase activity
Parent terms: is a nucleoside diphosphate phosphatase activity
Aspect: molecular function
Evidence codes: EXP inferred from experiment; IEA electronic annotation; ISO sequence orthology; ISS sequence or structural similarity

Genes annotated directly (8):
- Cant1 (calcium activated nucleotidase 1): enables, IEA; ISO
- Entpd1 (ectonucleoside triphosphate diphosphohydrolase 1): enables, ISS; ISO; IEA
- Entpd2 (ectonucleoside triphosphate diphosphohydrolase 2): enables, ISS; ISO; IEA
- Entpd3 (ectonucleoside triphosphate diphosphohydrolase 3): enables, ISO
- Entpd5 (ectonucleoside triphosphate diphosphohydrolase 5): enables, ISS; IEA; ISO
- Entpd6 (ectonucleoside triphosphate diphosphohydrolase 6): enables, ISS; ISO; IEA
- Nudt16 (nudix hydrolase 16): enables, EXP PMID:20385596; IEA; ISO
- Nudt16l2 (nudix hydrolase 16 like 2): enables, IEA
